Disease: radioulnar synostosis
Species: Rattus norvegicus
Database: Alliance of Genome Resources disease annotations
Identifier: DOID:9827
Parent terms: is a physical disorder; is a synostosis
Evidence codes: IEA electronic annotation

Associated genes (2):
- Hoxa11 (homeobox A11): implicated via orthology, IEA based on HOXA11 (Hsa)
- Smad6 (SMAD family member 6): implicated via orthology, IEA based on SMAD6 (Hsa)
